# inner dynein arm assembly (GO:0036159)

Organism: Homo sapiens
Source: miEAA, GO Annotations indirect mature

microRNAs (50):
hsa-miR-148b-3p, hsa-miR-3166, hsa-miR-149-5p, hsa-miR-8064, hsa-miR-4676-3p, hsa-miR-335-3p, hsa-miR-642a-3p, hsa-miR-376a-3p, hsa-miR-421, hsa-miR-16-5p, hsa-let-7b-5p, hsa-miR-591, hsa-miR-4715-3p, hsa-miR-4709-5p, hsa-miR-758-3p, hsa-miR-30a-5p, hsa-miR-4673, hsa-miR-892c-3p, hsa-miR-3919, hsa-miR-1205, hsa-miR-6511b-5p, hsa-miR-3680-3p, hsa-miR-615-3p, hsa-miR-452-5p, hsa-miR-155-5p,
hsa-miR-6740-5p, hsa-miR-1301-3p, hsa-miR-19b-2-5p, hsa-miR-133a-3p, hsa-miR-92b-3p, hsa-miR-124-3p, hsa-miR-335-5p, hsa-miR-19b-1-5p, hsa-miR-5587-5p, hsa-miR-31-5p, hsa-miR-4645-5p, hsa-miR-507, hsa-miR-1208, hsa-miR-4269, hsa-miR-133b, hsa-miR-1-3p, hsa-miR-450b-5p, hsa-miR-6810-3p, hsa-miR-6715b-5p, hsa-miR-642b-3p, hsa-miR-6801-3p, hsa-miR-6811-5p, hsa-miR-4742-3p, hsa-miR-19a-5p, hsa-miR-557
